# NFE2L3 (NFE2 like bZIP transcription factor 3)

Organism: Homo sapiens
Source: ChEA3 tissue library, ovary
Content: genes co-expressed with the factor in samples of this tissue

Co-expressed genes (300):
TNFSF18, FAM3C, SKAP2, SLC9A3P2, TRAV18, ERRFI1, CBX3, STK39, RP11-111K18.1, RP11-15K19.2, F2R, PDP1, RAC1, FIGNL1, SPOCK1, NT5C2, NANOS1, GARS1, CLIP4, VAPA, C1GALT1C1L, SEPTIN7, RPL7L1P8, USP14, TRGV5,
FAM3C2P, B3GALT2, EIF2AK1, MALSU1, WASHC5, MYL12A, MME, SCRN1, OPA1, PPIA, CYCS, KCTD4, ACTL6A, PAK2, KBTBD2, DPY19L1, HMMR, EIF3H, ADORA2B, PDE6D, EXT1, TM4SF18, RP11-98L5.4, KDELR2, CCNYL1,
IGF2BP3, TRGV5P, SMAD3, EEF1E1P1, SUZ12, NDC80, MIOS, RP11-390G14.1, ZP3RP, GCSHP5, NPIPA2, RP11-458F8.1, AC108448.2, NCBP2, AK3P3, RPA3, PHLDB2, UBLCP1, DCBLD2, SPATS2L, NT5E, RP11-673C5.1, LYPD6, PTP4A2P1, SDR42E1P2,
THOC1, CDC42EP3, ERLIN1, RALBP1, CCT4, DUSP5, SPAG1, PIP4P2, MYL12B, STK17A, CAB39, ATP13A3, PPP2CA, ZNF207, METTL4, PSMG2, PLEKHA8, CEP55, ATP1B3, CCZ1, ATP11B, AC069257.6, RP11-146B14.1, BZW2, NDUFV2,
PSMA2, ZNRF2, TRAV8-1, OLA1, CEBPZ, HSPA4, YES1, EIF1P4, INTS8, NLN, TGM2, U2SURP, ARHGAP29, SPINK2, STARD3NL, MICU2, KIF18A, P3H2, ETV5, C10orf88, VAMP7, ATAD2, DHX32, DLG1, WDR89,
TMED7, LARS1, GTF2IP23, UTP6, RAD21, HNRNPA2B1, RP11-544M22.3, RP11-835E18.4, ACTR2, CTNNAL1, PTPN2, SNX24, RP11-564D11.3, MAGEB17, SMC4, BORA, PRNP, DEPDC1B, TRMT5, AC069282.6, CTD-2021K4.1, ELOCP19, ATP2C1, MTND6P21, HERPUD2,
YKT6, PDCD6IP, EFR3A, HEXB, CRIM1, RDH14, DIMT1, RANBP6, DSTNP1, RP11-529F4.1, G3BP1, RP11-340E6.1, IPO7, FAM220A, CUL3, FERP1, H2AZ2, NT5C3A, RP11-479O9.3, PALS1, KRT20, MSH2, RP5-850E9.3, GFM1, MET,
ETV1, FBXO28, NUF2, DCLRE1A, EGFR, CH507-254M2.6, PFN4, RP11-55J15.2, ASAP1, MTMR1, C6orf120, RP11-50E11.2, UBE2E1, UROS, MALL, SNRPGP15, RP11-686D22.3, POLE2, C5orf34, FYTTD1, TBK1, ANLN, RNF141, TFRC, RP3-468K18.6,
RP11-521C10.1, TGFA, DDX1, MMADHC, CHAC2, SOCS4, MYOF, OTUD6B, RASA1, SEH1L, NKRF, RMP64, RHOT1, SGO2, KIF11, BMAL2, RP11-702H23.2, AC087350.1, TRBV8-2, RP11-29H23.7, CYP26A1, RAD17, NAA50, NAPG, TXNRD1,
PIGK, ESD, HPRT1, ZC3H7A, EXOC5, ATG3, ITPRID2, BBS10, CHUK, WDHD1, WDR75, METAP1, MYO1D, AC006449.1, AC006449.2, RAI14, HTATSF1, CTD-3057O21.1, ADSS2, MTERF3, PHF20L1, SERTAD2, MT-ND4, TAX1BP1, ENOPH1,
KLHL5, NUP58, EIF3E, RNMT, EXT2, MAP4K3, HMGB1, NPIPA3, TWSG1, GLCE, TIGD4, FAM149B1, MRPL35, SGPP1, DNAJC25-GNG10, SPMIP4, TRAPPC13, PRKACB, THAP10, HIBADH, BTF3L4P2, RP11-562I5.2, ANKRD33B, UBE2E3, CUL2,
AL022067.1, RIOX2, GTF3A, RP11-134F2.8, CMTR2, DEPDC1, NOC3L, TEFM, TIGD6, NQO1, RP4-713B5.2, MTCL1, HSD17B4, RPL23AP94, WDR53, ZNF572, ADAM10, LSM12P1, ABHD10, BPNT2, ANXA2, LRRC40, MAN2A1, ALCAM, ATP6V1A
